Organism: Homo sapiens
Source: Harmonizome dataset GO Cellular Component Annotations 2025
Set type: cellular component
Association: gene-cellular component associations from curated gene annotations
Measurement: association by literature curation

Genes (13):
- KLK5 (kallikrein related peptidase 5)
- CKAP4 (cytoskeleton associated protein 4)
- SFTPA2 (surfactant protein A2)
- ABCA12 (ATP binding cassette subfamily A member 12)
- ABCA3 (ATP binding cassette subfamily A member 3)
- SPINK5 (serine peptidase inhibitor Kazal type 5)
- SFTPA1 (surfactant protein A1)
- NAPSA (napsin A aspartic peptidase)
- SFTPC (surfactant protein C)
- SFTPB (surfactant protein B)
- KLK6 (kallikrein related peptidase 6)
- KRTDAP (keratinocyte differentiation associated protein)
- CTSH (cathepsin H)

Gene set: lamellar body
A membrane-bounded organelle, specialized for the storage and secretion of various substances (surfactant phospholipids, glycoproteins and acid phosphates) which are arranged in the form of tightly packed, concentric, membrane sheets or lamellae. Has some similar properties to, but is distinct from, a lysosome. (Gene Ontology, GO_0042599)
Link: http://amigo.geneontology.org/amigo/term/GO:0042599
